Organism: Mus musculus
Source: SMPDB, Enrichment Map gene sets
Note: members projected from human orthologs

Genes (24):
Idh2, Dhtkd1, Sdha, Sdhc, Idh3a, Pdhb, Sdhb, Fh1, Dld, Dlst, Idh3g, Mpc1, Cs, Sdhd, Gls2, Idh3b, Dlat, Pcx, Aco2, Suclg2, Pdha1, Aco1, Idh1, Suclg1

Pathway: The Oncogenic Action of 2-Hydroxyglutarate
Identifier: SMP0002291
